# X-linked intellectual disability-cardiomegaly-congestive heart failure syndrome

Organism: Rattus norvegicus
Source: Rat Genome Database disease ontology annotations
Evidence codes: ISO sequence orthology

A syndromic X-linked intellectual disability characterized by intellectual disability, delayed psychomotor development, seizures, large joint contractures, cardiac abnormalities, and abnormal positioning of the thumbs that has material basis in mutation in the CLIC2 gene on chromosome Xq28.

Genes annotated directly (1):
- Clic2 (CLIC family member 2): ISO from ClinVar PMID:25741868

Identifier: DOID:0060828
Synonyms: MRXS32; syndromic X-linked intellectual developmental disorder 32; syndromic X-linked mental retardation 32
Parent terms: is a syndromic X-linked intellectual disability
